Curated Gene Ontology annotations of one organism
Evidence codes: IPI physical interaction

identical protein binding (molecular function, GO:0042802)
- HA (Hemagglutinin): enables, IPI with UniProtKB:P03435 PMID:23027945

protein binding (molecular function, GO:0005515)
- PA (Polymerase acidic protein): enables, IPI with UniProtKB:Q9Y224 PMID:11507205
- PB2 (Polymerase basic protein 2): enables, IPI with UniProtKB:P52294 PMID:17310249; enables, IPI with UniProtKB:O00629 PMID:25599645; enables, IPI with UniProtKB:O60684 PMID:25599645

Organism: Influenza A virus (A/Victoria/3/1975(H3N2))
